Organism: Gallus gallus
Source: Gene Ontology annotations
Aspect: biological process
Evidence codes: IEA electronic annotation

Genes annotated directly: involved in, IEA (15):
INTS6, INTS9, PPP2CA, WDR43, INTS7, INTS11, INTS1, INTS4, ZMYND11, INTS10, INTS5, EAF2, VWA9, INTS3, INTS15

Further genes annotated to more specific terms (22):
- CCNK (cyclin K)
- CCNT1 (cyclin T1)
- CDC73 (cell division cycle 73)
- CDK12 (cyclin dependent kinase 12)
- CDK13 (cyclin dependent kinase 13)
- CDK9 (cyclin dependent kinase 9)
- CTNNB1 (catenin beta 1)
- ELL2
- HEXIM1 (hexamethylene bisacetamide inducible 1)
- HNRNPU (heterogeneous nuclear ribonucleoprotein U)
- NELFA (negative elongation factor complex member A)
- NELFE (negative elongation factor complex member E)
- OCLN (occludin)
- PARP1 (poly(ADP-ribose) polymerase 1)
- PPP1CA (protein phosphatase 1 catalytic subunit alpha)
- PWWP2B (PWWP domain containing 2B)
- RECQL5 (RecQ like helicase 5)
- RNF168 (ring finger protein 168)
- RNF8 (ring finger protein 8)
- SUPT5H (SPT5 homolog, DSIF elongation factor subunit)
- WDR82 (WD repeat domain 82)
- ZMYND8 (zinc finger MYND-type containing 8)

GO term: regulation of transcription elongation by RNA polymerase II
Any process that modulates the frequency, rate or extent of transcription elongation, the extension of an RNA molecule after transcription initiation and promoter clearance by the addition of ribonucleotides, catalyzed by RNA polymerase II.
Identifier: GO:0034243
Synonyms: regulation of RNA elongation from RNA polymerase II promoter; regulation of transcription elongation from RNA polymerase II promoter
Parent terms: is a regulation of DNA-templated transcription elongation
Regulates: regulates transcription elongation by RNA polymerase II
Child terms with annotated genes: positive regulation of transcription elongation by RNA polymerase II (14); negative regulation of transcription elongation by RNA polymerase II (9)
